# ZNF823 (zinc finger protein 823)

Organism: Homo sapiens
Source: ChEA3 tissue library, endocrine glands
Content: genes co-expressed with the factor in samples of this tissue

Co-expressed genes (300):
TRIM9 AMD1 TNFAIP6 CDKN2AIP CCDC136 SOCS4 ULBP3 ADM ZNF8-ERVK3-1 RBL1 PVR TYW1B ZBTB11 CDH24 SLC6A8 MASTL LAMP2 RP11-507K12.1 YWHAG HIF1A RCOR1 NCR3LG1 TFRC PTGS2 CTD-2006C1.10
GPNMB MEX3B CHUK DYRK3 HACD2 PNP SLC19A2 MCM7 IFRD1 ZSCAN20 HDX RALGAPA1P1 MAGEA2B LEMD3 GPR3 CDK2 POLR3D EZH2 ZNF887P ZNF367 ZNF282 TOR1B RAB8B SDCBP GNG12
ZNF35 CSAG1 MAGEA2 ZNF146 VCX3B SLC25A1P5 RBM24 HES4 FRAT2 HDGFL1 MAGEC2 SHOX2 BAZ1B CYCS RP11-330M2.4 AC000078.5 ZNF878 USP36 SOS2 ATAD2 FAM111B MAGEA3 MAGEA12 ZNF680P1 C4orf46
ZNF700 TMEM38A ELL RP4-814D15.1 ZNF420 SGPP1 CDC25A AC004980.10 ONECUT2 CTD-2561J22.2 E2F1 EGFL6 FEM1C FUBP1 KRT18P54 YES1 DPY19L2P3 MTPN TWSG1 ZNF844 CD70 CHD1 OR2W6P C9orf153 ZNF136
TOP3A TLCD3A RP11-272L13.4 SRPK2 RNGTT HASPIN DTL BAG4 ZNF398 RBBP8 PAGE2 PAQR3 ZNF625-ZNF20 AC002075.3 ZNF622 AK4 PSEN1 MTND4P32 ZNF730 TMEM38B CCDC18 RP11-959I15.1 BAZ1A KLHL25 SIX4
FERMT2 MAPKAPK2 PTBP3 SLC7A5P2 MTND5P26 THAP12P3 TIFA AFG2B ARHGAP5 EIF4A2P2 CEND1 CHD8 ZNF263 AC073091.2 RP11-1070B7.2 ZNF473 C10orf90 LARP1B NCAPG2 SCML1 COX6A1P2 ZNF852 FBXO33 SENP1 LRRC66
NUP58 RP11-235P11.1 RPS6KA3 ZNF787 STRIP2 RRAGD CCNE2 C5orf34 ANKRD17 PRDM8 VCX3A TIPARP AC004980.7 INSYN2A KCTD4 NUFIP2 NUP153 ZNF695 PAICSP1 CSAG4 ZBTB21 CABLES2 CTDSPL2 KLHL11 RP11-30H9.1
ABHD5 KPNA4 DMRTA1 ZNF184 PHTF2 H2BC12L PRKAG2 NAMPTP1 XRCC3 MAD2L2 SERPINB2 ADAM20 PTGER2 RAB9BP1 TRMT61A CELF1 URB2 PCSK1 RHEB NAA50 CCDC112 USP1 NFIL3 DONSON LCORL
RPRD1B ZBTB10 CDC6 CBL CTD-2540L5.9 CFHR3 TUBB2A CTD-2114J12.1 MCM10 RRN3 SLC16A1 ILRUN ODC1 PPM1AP1 SMURF1 TICRR VN1R81P MEX3D PPTC7 SUCLA2P2 MYH13 HBS1L OR2B6 C2orf66 OR2L1P
SLC9A6 PAGE5 NXT2 CGA HOXA11 HELLS RP3-407E4.4 ASPHD1 SLC39A14 MDFIC CNOT4 ZBTB34 TRPC4 OR2B2 TAF9 NOP9 CPD KLHL15 B3GNT5 VGF RINT1 GCNT1P2 STX19 CRYZP1 WDR47
ZNF443 DUTP2 HEPACAM2 ZNF441 ISL2 ETF1 MAGEA1 RP11-18B3.2 TET1P1 KLF10 CTBP2P8 PTAR1 ZNF805 RP11-753G20.2 HMGB1P14 RELT SRFBP1 YBX1 VDAC1P12 CEP152 PPP2R2A CBFB MFAP3 FANCB FOXD1
RBBP5 LBP KHDRBS3 PLSCR2 KCNE4 MKLN1 GREB1L IFIT2 RHOQP1 ZNF410 ZC3H12A ERCC6L OCLM PSG2 PDE12 PCDH10 SPRTN HAPLN1 ZNF143 ZNF433 ARRDC3 SPIRE1 MARK2P8 RP11-156P1.2 WDR49
